Organism: Gallus gallus
Source: Gene Ontology annotations
Aspect: molecular function
Evidence codes: EXP inferred from experiment; IEA electronic annotation

Genes annotated directly (4):
- HIF1AN (hypoxia inducible factor 1 alpha subunit inhibitor): enables, IEA
- P15340: enables, EXP PMID:2738040
- PCK1 (phosphoenolpyruvate carboxykinase 1): enables, IEA
- PHYH (phytanoyl-CoA 2-hydroxylase): enables, IEA

Further genes annotated to more specific terms (117):
- A0A8V1A3P1
- A0A8V1AGA3
- ACACA (acetyl-CoA carboxylase alpha)
- ACAN (aggrecan)
- ACOX1 (acyl-CoA oxidase 1)
- ACOX2 (acyl-CoA oxidase 2)
- ACOX3 (acyl-CoA oxidase 3, pristanoyl)
- ADIPOQ (adiponectin, C1Q and collagen domain containing)
- AGRN (agrin)
- ALB (albumin)
- AVD (avidin)
- AVDL (avidin-like)
- AVR1
- AVR2 (avidin related protein 2)
- AVR4
- BCAN (brevican)
- C1QBP (complement C1q binding protein)
- CD44 (CD44 molecule)
- CEMIP (cell migration inducing hyaluronan binding protein)
- CRABP1
- CYP26A1 (cytochrome P450 family 26 subfamily A member 1)
- CYP26B1 (cytochrome P450 family 26 subfamily B member 1)
- CYP26C1 (cytochrome P450 family 26 subfamily C member 1)
- CYP2W2 (cytochrome P450, family 2, subfamily W, polypeptide 2)
- EGLN1 (egl-9 family hypoxia inducible factor 1)
- EGLN3 (egl-9 family hypoxia inducible factor 3)
- EPDR1 (ependymin related 1)
- EXFABP (extracellular fatty acid-binding protein)
- FABP
- FABP1
- FABP2
- FABP3
- FABP4
- FABP5
- FABP7
- FABP9
- FFAR4
- FTCD (formimidoyltransferase cyclodeaminase)
- FURIN
- GATSL3 (GATS protein like 3)
- GCLC (glutamate-cysteine ligase catalytic subunit)
- GLRA1 (glycine receptor alpha 1)
- GLRA2 (glycine receptor alpha 2)
- GLRA3 (glycine receptor alpha 3)
- GLRA4 (glycine receptor alpha 4)
- GLRB (glycine receptor beta)
- GNMT (glycine N-methyltransferase)
- GPR143 (G protein-coupled receptor 143)
- GRIN1 (glutamate ionotropic receptor NMDA type subunit 1)
- GRIN2B (glutamate ionotropic receptor NMDA type subunit 2B)
- GRIN3A (glutamate ionotropic receptor NMDA type subunit 3A)
- GRM7 (glutamate metabotropic receptor 7)
- HAPLN1 (hyaluronan and proteoglycan link protein 1)
- HAPLN2 (hyaluronan and proteoglycan link protein 2)
- HAPLN3 (hyaluronan and proteoglycan link protein 3)
- HAPLN4 (hyaluronan and proteoglycan link protein 4)
- HLCS (holocarboxylase synthetase)
- HMMR (hyaluronan mediated motility receptor)
- HNF4A (hepatocyte nuclear factor 4 alpha)
- HYAL2 (hyaluronidase 2)
- IMPG1 (interphotoreceptor matrix proteoglycan 1)
- IMPG2 (interphotoreceptor matrix proteoglycan 2)
- ITIH2 (inter-alpha-trypsin inhibitor heavy chain 2)
- LBFABP
- LOC121108602 (avidin-related protein 1)
- LOC426220 (avidin-related protein 6-like)
- LOC427416 (avidin-related protein 2-like)
- LYVE1 (lymphatic vessel endothelial hyaluronan receptor 1)
- MTHFS (methenyltetrahydrofolate synthetase)
- NAPEPLD (N-acyl phosphatidylethanolamine phospholipase D)
- NCAN (neurocan)
- NOS2 (nitric oxide synthase 2)
- NOS3 (nitric oxide synthase 3)
- NR1H4 (nuclear receptor subfamily 1 group H member 4)
- NR2F2 (nuclear receptor subfamily 2 group F member 2)
- NRTN (neurturin)
- OGFOD1 (2-oxoglutarate and iron dependent oxygenase domain containing 1)
- OGFOD2 (2-oxoglutarate and iron dependent oxygenase domain containing 2)
- P3H1 (prolyl 3-hydroxylase 1)
- P3H2 (prolyl 3-hydroxylase 2)
- P3H3 (prolyl 3-hydroxylase 3)
- P4HA1 (prolyl 4-hydroxylase subunit alpha 1)
- P4HA2 (prolyl 4-hydroxylase subunit alpha 2)
- P4HA3 (prolyl 4-hydroxylase subunit alpha 3)
- P4HTM (prolyl 4-hydroxylase, transmembrane)
- PLOD1 (procollagen-lysine, 2-oxoglutarate 5-dioxygenase 1)
- PLOD2 (procollagen-lysine,2-oxoglutarate 5-dioxygenase 2)
- PRR7 (proline rich 7, synaptic)
- PYGL (phosphorylase, glycogen, liver)
- RARA
- RBP1 (retinol binding protein 1)
- RBP2 (retinol binding protein 2)
- RTN4R (reticulon 4 receptor)
- RXRA (retinoid X receptor alpha)
- SCP2 (sterol carrier protein 2)
- SELE (selectin E)
- SELP (selectin P)
- SESN1 (sestrin 1)
- SESN2 (sestrin 2)
- SESN3 (sestrin 3)
- SESN4 (sestrin 4)
- SHMT1 (serine hydroxymethyltransferase 1)
- SLC19A1 (solute carrier family 19 member 1)
- SLC1A3 (solute carrier family 1 member 3)
- SLC7A6 (solute carrier family 7 member 6)
- SRR (serine racemase)
- STAB1 (stabilin 1)
- STAB2 (stabilin 2)
- SUSD5 (sushi domain containing 5)
- THNSL2 (threonine synthase like 2)
- TMEM175 (transmembrane protein 175)
- TNFAIP6 (TNF alpha induced protein 6)
- TNFRSF11B (TNF receptor superfamily member 11b)
- UBR1 (ubiquitin protein ligase E3 component n-recognin 1)
- VCAN (versican)
- VDR (vitamin D (1,25- dihydroxyvitamin D3) receptor)
- YARS2 (tyrosyl-tRNA synthetase 2)

GO term: carboxylic acid binding
Binding to a carboxylic acid, an organic acid containing one or more carboxyl (COOH) groups or anions (COO-).
Identifier: GO:0031406
Parent terms: is a anion binding; is a organic acid binding
Child terms with annotated genes: hyaluronic acid binding (21); folic acid binding (3); glycine binding (10); glutamate binding (3); L-ascorbic acid binding (15); monocarboxylic acid binding (44); sialic acid binding (4); arginine binding (4); icosanoid binding (2); L-leucine binding (5); serine binding (3); L-DOPA binding (1); L-tyrosine binding (2); heparan sulfate binding (3); ganglioside GM1 binding (2); ganglioside GT1b binding (1)
